Organism: Homo sapiens
Source: Harmonizome dataset Achilles Cell Line Gene Essentiality Profiles
Set type: cell line
Association: gene-cell line associations by sensitivity of cell line to gene knockdown
Measurement: relative cell proliferation

Increased fitness (152):
ZNF12, LIPH, CYP3A4, HOMER2, LOC256374, ANXA1, ADAMTS3, RPGRIP1, ZNF43, ZNF138, POU3F4, MATN3, EMX1, OR3A3, PHKG1, ZNF728, M6PR, COPB2, DRD3, GTF2F1, NUP93, EPX, SLC6A18, MED4, GRAP2,
TAS1R2, SMARCE1, AUP1, ENSA, SLC4A9, PRDM11, CEACAM1, ATP2A2, C14orf39, IMPA2, CHN1, POLR2A, CYP24A1, BBS4, SNAPIN, TMED10, PLPPR3, ZNF154, CD302, KCNJ6, ZRANB1, TGFB1, ENTPD5, LYZL1, DEFA3,
OTUD7A, HMOX2, RCOR3, FOXM1, ZFP64, ZNF665, NDUFB9, DLST, POU2AF1, GFOD2, OR4D11, ZFYVE16, CACNA1I, RNF217, TNFSF13B, ADD1, TRPC4, POLR2G, EPAS1, AGTR1, PPID, MELTF, AIPL1, CYB561, FCRL5,
TP53, HAUS1, ACYP1, SULT1C4, HPCAL1, ZNF708, RNH1, AP1G1, DHRS4, PPM1M, THOC7, ZNF493, SUPT16H, USP37, NDUFC2-KCTD14, UBA52, MAP3K2, FUT6, ARID1B, ERBIN, PRPSAP1, MDH1, API5, CST2, ZNF610,
AKT1, CPQ, SERPINA6, FDX1, RCN2, NOG, MGMT, LONP1, TWF1, USP32, SMARCB1, RORA, PSMC3, SPSB1, METRN, USP34, MOB4, PMS2, ERVW-1, TMEM14A, EEF1A1, CLASRP, MNAT1, VSX2, ERCC6L,
HOXC8, CEACAM6, PI4KA, CCL5, ZNF432, FGF21, USP10, ONECUT2, EME1, TRIP4, CHEK2, RGS9, VPS29, MPO, CST11, TAS2R31, RAPGEF1, ZNF257, ALG1L1P, OGT, TM9SF2, CLIC2, GALE, IFT27, PI4KAP2,
ZNF514, PGLS

Decreased fitness (130):
- LGSN (lengsin, lens protein with glutamine synthetase domain)
- CHRNA3 (cholinergic receptor nicotinic alpha 3 subunit)
- CLN8 (CLN8 transmembrane ER and ERGIC protein)
- AFF4 (ALF transcription elongation factor 4)
- DMRT3 (doublesex and mab-3 related transcription factor 3)
- NAA25 (N-alpha-acetyltransferase 25, NatB auxiliary subunit)
- MAP3K1 (mitogen-activated protein kinase kinase kinase 1)
- WT1 (WT1 transcription factor)
- SEC24D (SEC24 homolog D, COPII component)
- ECI2 (enoyl-CoA delta isomerase 2)
- CCND3 (cyclin D3)
- CD248 (CD248 molecule)
- BPTF (bromodomain PHD finger transcription factor)
- ST8SIA2 (ST8 alpha-N-acetyl-neuraminide alpha-2,8-sialyltransferase 2)
- BCL2L11 (BCL2 like 11)
- TBC1D8B (TBC1 domain family member 8B)
- SLC22A12 (solute carrier family 22 member 12)
- USF2 (upstream transcription factor 2, c-fos interacting)
- GPR15 (G protein-coupled receptor 15)
- FADS6 (fatty acid desaturase 6)
- LILRA3 (leukocyte immunoglobulin like receptor A3)
- UBL4B (ubiquitin like 4B)
- WDR83 (WD repeat domain 83)
- CAMK4 (calcium/calmodulin dependent protein kinase IV)
- ZNF234 (zinc finger protein 234)
- UBE2D3 (ubiquitin conjugating enzyme E2 D3)
- C1orf87 (chromosome 1 open reading frame 87)
- CDKN1C (cyclin dependent kinase inhibitor 1C)
- GPRC5C (G protein-coupled receptor class C group 5 member C)
- UBTF (upstream binding transcription factor)
- NFIB (nuclear factor I B)
- ADAM29 (ADAM metallopeptidase domain 29)
- MINK1 (misshapen like kinase 1)
- CD151 (CD151 molecule (Raph blood group))
- IFNA2 (interferon alpha 2)
- PPP2R5A (protein phosphatase 2 regulatory subunit B'alpha)
- DLD (dihydrolipoamide dehydrogenase)
- EML2 (EMAP like 2)
- CD109 (CD109 molecule)
- CHRNA1 (cholinergic receptor nicotinic alpha 1 subunit)
- EZH2 (enhancer of zeste 2 polycomb repressive complex 2 subunit)
- CSK (C-terminal Src kinase)
- PKN1 (protein kinase N1)
- TCN2 (transcobalamin 2)
- CNOT4 (CCR4-NOT transcription complex subunit 4)
- FOXL1 (forkhead box L1)
- C5AR1 (complement C5a receptor 1)
- SNRPE (small nuclear ribonucleoprotein polypeptide E)
- AIFM3 (AIF family member 3)
- LOC652119
- RNASE8 (ribonuclease A family member 8)
- MAP3K14 (mitogen-activated protein kinase kinase kinase 14)
- H2AZ1 (H2A.Z variant histone 1)
- UBE3B (ubiquitin protein ligase E3B)
- MDK (midkine)
- RBP5 (retinol binding protein 5)
- PCYOX1 (prenylcysteine oxidase 1)
- CNNM4 (cyclin and CBS domain divalent metal cation transport mediator 4)
- ATF7IP2 (activating transcription factor 7 interacting protein 2)
- SLC6A16 (solute carrier family 6 member 16)
- SRSF8 (serine and arginine rich splicing factor 8)
- ADH6 (alcohol dehydrogenase 6 (class V))
- TCF7 (transcription factor 7)
- ZFAND3 (zinc finger AN1-type containing 3)
- CLK3 (CDC like kinase 3)
- POU2F2 (POU class 2 homeobox 2)
- MAB21L2 (mab-21 like 2)
- PBX1 (PBX homeobox 1)
- EFHC1 (EF-hand domain containing 1)
- EMSY (EMSY transcriptional repressor, BRCA2 interacting)
- MS4A6E (membrane spanning 4-domains A6E)
- DCP1A (decapping mRNA 1A)
- FAT2 (FAT atypical cadherin 2)
- ARHGAP35 (Rho GTPase activating protein 35)
- GLT8D1 (glycosyltransferase 8 domain containing 1)
- INSR (insulin receptor)
- ADGRG5 (adhesion G protein-coupled receptor G5)
- ATRX (ATRX chromatin remodeler)
- PAQR6 (progestin and adipoQ receptor family member 6)
- HYLS1 (HYLS1 centriolar and ciliogenesis associated)
- PCSK1 (proprotein convertase subtilisin/kexin type 1)
- SPATS2L (spermatogenesis associated serine rich 2 like)
- PLSCR4 (phospholipid scramblase 4)
- PIP5KL1 (phosphatidylinositol-4-phosphate 5-kinase like 1)
- CYC1 (cytochrome c1)
- TIPRL (TOR signaling pathway regulator)
- MTREX (Mtr4 exosome RNA helicase)
- TSC2 (TSC complex subunit 2)
- HS3ST3B1 (heparan sulfate-glucosamine 3-sulfotransferase 3B1)
- TESMIN (testis expressed metallothionein like protein)
- RTRAF (RNA transcription, translation and transport factor)
- NLGN1 (neuroligin 1)
- SEC62 (SEC62 preprotein translocation factor)
- CDAN1 (codanin 1)
- SLC36A1 (solute carrier family 36 member 1)
- ALDH8A1 (aldehyde dehydrogenase 8 family member A1)
- CXCR2 (C-X-C motif chemokine receptor 2)
- TAS2R14 (taste 2 receptor member 14)
- FTH1P3 (ferritin heavy chain 1 pseudogene 3)
- MT3 (metallothionein 3)
- MTMR12 (myotubularin related protein 12)
- PRDX1 (peroxiredoxin 1)
- ARHGEF15 (Rho guanine nucleotide exchange factor 15)
- UBE2I (ubiquitin conjugating enzyme E2 I)
- HIVEP1 (HIVEP zinc finger 1)
- NIT1 (nitrilase 1)
- B3GAT3 (beta-1,3-glucuronyltransferase 3)
- BDH2 (3-hydroxybutyrate dehydrogenase 2)
- ZNF236 (zinc finger protein 236)
- AGAP6 (ArfGAP with GTPase domain, ankyrin repeat and PH domain 6)
- IL27RA (interleukin 27 receptor subunit alpha)
- SUZ12 (SUZ12 polycomb repressive complex 2 subunit)
- HSD17B1 (hydroxysteroid 17-beta dehydrogenase 1)
- CLDN14 (claudin 14)
- XIAP (X-linked inhibitor of apoptosis)
- FLG2 (filaggrin 2)
- SMPD3 (sphingomyelin phosphodiesterase 3)
- CDC37 (cell division cycle 37, HSP90 cochaperone)
- CISH (cytokine inducible SH2 containing protein)
- NME5 (NME/NM23 family member 5)
- ULBP1 (UL16 binding protein 1)
- IRF1 (interferon regulatory factor 1)
- TAOK1 (TAO kinase 1)
- ADGRE5 (adhesion G protein-coupled receptor E5)
- EDAR (ectodysplasin A receptor)
- YWHAE (tyrosine 3-monooxygenase/tryptophan 5-monooxygenase activation protein epsilon)
- ADAT3 (adenosine deaminase tRNA specific 3)
- COX7C (cytochrome c oxidase subunit 7C)
- CAMK1G (calcium/calmodulin dependent protein kinase IG)
- RGS4 (regulator of G protein signaling 4)

Gene list: COV434
cell line derived from ovary (Cancer Cell Line Encyclopedia)
